Organism: Homo sapiens
Source: KEA3, PhosD.All library
Content: substrates predicted by PhosD

Predicted substrates (49):
- ABL1 (ABL proto-oncogene 1, non-receptor tyrosine kinase)
- ARAP1 (ArfGAP with RhoGAP domain, ankyrin repeat and PH domain 1)
- BCR (BCR activator of RhoGEF and GTPase)
- CBL (Cbl proto-oncogene)
- CBLB (Cbl proto-oncogene B)
- CBLC (Cbl proto-oncogene C)
- CRK (CRK proto-oncogene, adaptor protein)
- CRKL (CRK like proto-oncogene, adaptor protein)
- CSK (C-terminal Src kinase)
- DNM2 (dynamin 2)
- DOK1 (docking protein 1)
- DOK2 (docking protein 2)
- EPS8 (EGFR pathway substrate 8, signaling adaptor)
- FYN (FYN proto-oncogene, Src family tyrosine kinase)
- GAB1 (GRB2 associated binding protein 1)
- GAB2 (GRB2 associated binding protein 2)
- GRAP (GRB2 related adaptor protein)
- GRAP2 (GRB2 related adaptor protein 2)
- GRB2 (growth factor receptor bound protein 2)
- GRB7 (growth factor receptor bound protein 7)
- INPP5D (inositol polyphosphate-5-phosphatase D)
- INPPL1 (inositol polyphosphate phosphatase like 1)
- IRS1 (insulin receptor substrate 1)
- IRS2 (insulin receptor substrate 2)
- JAK2 (Janus kinase 2)
- LCK (LCK proto-oncogene, Src family tyrosine kinase)
- LCP2 (lymphocyte cytosolic protein 2)
- LYN (LYN proto-oncogene, Src family tyrosine kinase)
- PIK3R1 (phosphoinositide-3-kinase regulatory subunit 1)
- PIK3R2 (phosphoinositide-3-kinase regulatory subunit 2)
- PLCG1 (phospholipase C gamma 1)
- PLCG2 (phospholipase C gamma 2)
- PTPN11 (protein tyrosine phosphatase non-receptor type 11)
- PTPN6 (protein tyrosine phosphatase non-receptor type 6)
- RASA1 (RAS p21 protein activator 1)
- SH2B2 (SH2B adaptor protein 2)
- SHC1 (SHC adaptor protein 1)
- SHC3 (SHC adaptor protein 3)
- SOS1 (SOS Ras/Rac guanine nucleotide exchange factor 1)
- SOS2 (SOS Ras/Rho guanine nucleotide exchange factor 2)
- SPTBN1 (spectrin beta, non-erythrocytic 1)
- SRC (SRC proto-oncogene, non-receptor tyrosine kinase)
- STAT5A (signal transducer and activator of transcription 5A)
- STAT5B (signal transducer and activator of transcription 5B)
- SYK (spleen associated tyrosine kinase)
- TEC (tec protein tyrosine kinase)
- VAV1 (vav guanine nucleotide exchange factor 1)
- VAV3 (vav guanine nucleotide exchange factor 3)
- ZAP70 (zeta chain of T cell receptor associated protein kinase 70)

Kinase: FLT4 (fms related receptor tyrosine kinase 4)
